# lysosomal refractile body accumulation

Organism: Caenorhabditis elegans
Source: WormBase phenotype annotations

Lysosomal refractile bodies are apoptotic-like cell corpse; however, they differ in size and shape and can be described as resembling irregular cell corpses. These bodies have been shown to represent enlarged lysosomes and can occur in conjunction with altered programmed cell death programs.

Genes whose perturbation gives this phenotype (1):
- cup-5 (Polycystin cation channel PKD1/PKD2 domain-containing protein): (allele) WBPaper00005190

Identifier: WBPhenotype:0002368
Parent terms: is a lysosome homeostasis abnormal
